Organism: Sus scrofa
Source: Gene Ontology annotations
Aspect: biological process
Evidence codes: IBA biological aspect of ancestor; IEA electronic annotation

Genes annotated directly (3):
- IL2 (interleukin 2): involved in, IBA; IEA
- IL2RA (interleukin 2 receptor subunit alpha): involved in, IBA; IEA
- IL2RB (interleukin 2 receptor subunit beta): involved in, IBA; IEA

Genes annotated directly: involved in, IEA (4):
IL2RG, JAK1, JAK3, STAT5A

GO term: interleukin-2-mediated signaling pathway
The series of molecular signals initiated by interleukin-2 binding to its receptor on the surface of a cell, and ending with the regulation of a downstream cellular process, e.g. transcription.
Identifier: GO:0038110
Synonyms: IL-2-mediated signaling pathway; interleukin-2-mediated signalling pathway
Parent terms: is a cytokine-mediated signaling pathway; part of cellular response to interleukin-2
